# RHO Signaling (Dark)

Organism: Homo sapiens
Source: Enrichr library Elsevier Pathway Collection
Set type: genes taking part in a curated pathway
Resource: http://www.transgene.ru/disease-pathways/

Genes (11):
RHO GUCA1B PDE6A GUCY2F PDE6B CNGA1 GUCA1A CNGB1 PDE6G SLC24A1 GUCY2D
